Organism: Rattus norvegicus
Source: Gene Ontology annotations
Aspect: molecular function
Evidence codes: EXP inferred from experiment; IBA biological aspect of ancestor; IDA direct assay; IEA electronic annotation; ISO sequence orthology; ISS sequence or structural similarity

Genes annotated directly (19):
- Abhd2: enables, ISO
- Cel: enables, IDA PMID:9295161; IEA; ISS; IBA; 1 more
- Ces1d (carboxylesterase 1D): enables, ISS; ISO
- Daglb: enables, IEA; ISS; IBA; ISO; 1 more
- Ddhd2 (DDHD domain containing 2): enables, IEA; ISO
- Dgat1 (diacylglycerol O-acyltransferase 1): enables, IEA
- Lipa: enables, IEA
- Lipc: enables, IDA PMID:10734075; IDA PMID:15102889; IDA PMID:1531641; IDA PMID:1770315; 5 more
- Lipe: enables, EXP PMID:6643478; IDA PMID:9162045; IBA; IEA; 1 more
- Lipf: enables, IDA PMID:3839077; IEA; IBA; ISO
- Lipg: enables, IEA; ISS; ISO
- Lpl: enables, ISS; IEA; ISO
- Plb1 (phospholipase B1): enables, EXP PMID:11401559; IDA PMID:9442064; IDA PMID:9442065; IEA
- Pnlip: enables, EXP PMID:10769148; IDA PMID:8656075; IEA; ISO
- Pnliprp2: enables, IDA PMID:8656075; EXP PMID:9822688; IEA; ISO
- Pnpla2: enables, IEA; ISS; IBA; ISO
- Pnpla3 (patatin like domain 3, 1-acylglycerol-3-phosphate O-acyltransferase): enables, IEA; IBA; ISO
- Pnpla4: enables, IEA; ISO
- Pnpla5: enables, IEA; ISO

Shown not to apply (1):
- Abhd5 (abhydrolase domain containing 5, lysophosphatidic acid acyltransferase): enables, ISS; ISO

Further genes annotated to more specific terms (2):
Dagla, Pnliprp1

GO term: triacylglycerol lipase activity
Catalysis of the reaction: a triacylglycerol + H2O = a diacylglycerol + a fatty acid + H+.
Identifier: GO:0004806
Synonyms: TAG activity; triglyceride lipase activity
Parent terms: is a lipase activity; is a carboxylic ester hydrolase activity
Child terms with annotated genes: lipoprotein lipase activity (7)
